Organism: Xenopus laevis
Source: Alliance of Genome Resources disease annotations
Evidence codes: IEA electronic annotation

Associated genes (1):
- slc22a5.L (solute carrier family 22 member 5 L homeolog): implicated via orthology, IEA based on SLC22A5 (Hsa)

Disease: systemic primary carnitine deficiency disease
An amino acid metabolic disorder that involves defective proteins called carnitine transporters, which bring carnitine into cells and prevent its escape from the body preventing the body cannot utilize fats for energy.
Identifier: DOID:14365
Synonyms: carnitine transporter deficiency; carnitine transporter, plasma-membrane, deficiency of; Carnitine uptake defect; Carnitine Uptake Deficiency; CDSP; CUD
Parent terms: is a cardiomyopathy; is a muscular disease; is a Hyperammonemia; is a amino acid metabolic disorder
